H3ac_myocyte_mm9_1 (part 2 of 3)
Mus musculus (genes given as human orthologs), Harmonizome dataset ENCODE Histone Modification Site Profiles

Set type: histone modification site profile
Association: gene-histone modification site profile associations by modification of histone near gene in cell line
Measurement: histone DNA-binding by ChIP-seq

Genes, continued:
GTF3A, GTF3C1, GTF3C2, GTF3C3, GTF3C4, GTF3C5, GTF3C6, GTPBP1, GTPBP2, GTPBP3, GTPBP4, GTPBP6, GTPBP8, GUCD1, GUF1, GUK1, GULP1, GXYLT1, GYG1, GYPC, GYS1, GZF1, H1-0, H1-10, H2AC20,
H2AC21, H2AC25, H2AJ, H2AX, H2AZ1, H2AZ2, H2BC21, H2BC26, H3-3A, H3-3B, H3C3, H4C14, H4C16, HABP4, HACD1, HACD2, HACD3, HACE1, HACL2, HADH, HADHA, HADHB, HAGH, HAPSTR1, HARBI1,
HARS1, HARS2, HAS2, HASPIN, HAT1, HAUS1, HAUS2, HAUS3, HAUS4, HAUS6, HAUS8, HBEGF, HBP1, HBS1L, HCCS, HCFC1R1, HCFC2, HDAC2, HDAC5, HDDC2, HDDC3, HDGF, HDGFL2, HDHD2, HDHD5,
HDIP1, HDLBP, HEATR1, HEATR3, HEATR5A, HEATR5B, HEATR6, HEBP1, HECA, HECTD1, HECTD2, HECTD4, HECW2, HEG1, HELLS, HELQ, HEMK1, HEMK2, HERC1, HERC2, HERC4, HERPUD1, HERPUD2, HES1, HES6,
HES7, HEXA, HEXB, HEXD, HEXIM1, HEXIM2, HEY1, HGH1, HGS, HGSNAT, HHAT, HHIPL1, HIBADH, HID1, HIF1A, HIGD1A, HIKESHI, HILPDA, HINFP, HINT1, HINT3, HIP1, HIP1R, HIPK1, HIPK2,
HIPK3, HIRA, HIVEP1, HIVEP2, HK2, HLA-A, HLA-DMA, HLX, HM13, HMBS, HMCES, HMG20A, HMG20B, HMGA2, HMGB1, HMGB2, HMGB3, HMGCR, HMGN1, HMGN2, HMGN3, HMGXB3, HMGXB4, HMMR, HMOX1,
HMOX2, HNRNPA0, HNRNPA1, HNRNPA2B1, HNRNPA3, HNRNPAB, HNRNPC, HNRNPD, HNRNPDL, HNRNPH1, HNRNPH3, HNRNPK, HNRNPL, HNRNPLL, HNRNPM, HNRNPR, HNRNPU, HNRNPUL1, HNRNPUL2, HOATZ, HOMER1, HOMER3, HOMEZ, HOOK3, HOXA11,
HOXA11-AS, HOXA3, HOXA7, HOXA9, HOXC10, HOXC11, HOXC13, HOXC9, HP1BP3, HPCAL1, HPS3, HPS4, HPS5, HPS6, HRAS, HRC, HS2ST1, HS3ST3A1, HS6ST1, HSBP1, HSCB, HSD11B2, HSD17B12, HSD17B4, HSDL1,
HSDL2, HSF1, HSF2, HSF2BP, HSP90AA1, HSP90AB1, HSP90B1, HSPA14, HSPA4, HSPA4L, HSPA5, HSPA8, HSPA9, HSPB2, HSPB6, HSPB9, HSPBAP1, HSPD1, HSPE1, HSPG2, HSPH1, HTATSF1, HTR1B, HTRA1, HTRA2,
HTT, HUNK, HUS1, HUWE1, HYAL2, HYCC1, HYCC2, HYLS1, HYOU1, HYPK, IAH1, IARS1, IARS2, IBA57, IBTK, ICE2, ICMT, ID1, IDH1, IDH2, IDH3A, IDH3B, IDH3G, IDI1, IDNK,
IDUA, IER2, IER3IP1, IER5, IER5L, IFFO1, IFNAR2, IFNGR1, IFNGR2, IFRD1, IFRD2, IFT140, IFT20, IFT25, IFT52, IFT54, IFT80, IFT81, IFT88, IGDCC3, IGF1R, IGF2BP2, IGFBP2, IGFBP5, IGFBP6,
IGFBP7, IGHMBP2, IGSF11, IGSF3, IK, IKBIP, IKBKB, IKZF1, IKZF5, IL10RB, IL17RA, IL17RD, IL3RA, IL4I1, IL4R, IL6R, IL6ST, IL7, ILF2, ILF3, ILK, ILKAP, ILRUN, IMMP1L, IMMT,
IMP3, IMP4, IMPA1, IMPA2, IMPACT, IMPDH1, IMPDH2, INCA1, INCENP, ING1, ING2, ING3, ING5, INHA, INHBB, INIP, INKA2, INO80, INO80C, INO80D, INPP4A, INPP5A, INPP5B, INPP5F, INPP5K,
INPPL1, INSIG1, INSR, INSYN1, INTS1, INTS10, INTS11, INTS12, INTS13, INTS14, INTS15, INTS2, INTS3, INTS5, INTS6, INTS6L, INTS7, INTS8, INVS, IP6K1, IPMK, IPO11, IPO13, IPO4, IPO5,
IPO7, IPO8, IPO9, IPPK, IQCC, IQCE, IQCH, IQCK, IQGAP1, IRAK1, IRAK1BP1, IRAK4, IREB2, IRF1, IRF2, IRF2BP1, IRF2BP2, IRF2BPL, IRF3, IRGQ, IRS2, IRX2, IRX3, IRX5, ISCA1,
ISCA2, ISCU, ISG20L2, ISL1, ISL2, ISOC1, IST1, ISY1, ITCH, ITFG1, ITFG2, ITGA5, ITGA6, ITGA7, ITGAV, ITGB1, ITGB1BP1, ITGB3, ITGB3BP, ITGB5, ITM2B, ITPK1, ITPKC, ITPR3, ITPRID2,
ITPRIP, ITPRIPL2, ITSN1, ITSN2, IVD, IVNS1ABP, IWS1, JAG1, JAG2, JAGN1, JAK1, JAK2, JAK3, JAM2, JAM3, JARID2, JCAD, JDP2, JKAMP, JMJD1C, JMJD4, JMJD6, JMJD7, JMY, JOSD1,
JPH1, JPT1, JPT2, JPX, JUN, JUNB, JUND, KANK2, KANSL1, KANSL1L, KANSL2, KARS1, KAT14, KAT2A, KAT2B, KAT6A, KAT6B, KAT7, KAT8, KATNA1, KATNAL1, KATNB1, KATNBL1, KATNIP, KBTBD2,
KBTBD3, KBTBD4, KBTBD8, KCMF1, KCNAB2, KCNK5, KCNMB4, KCNN4, KCTD10, KCTD13, KCTD15, KCTD18, KCTD2, KCTD20, KCTD3, KCTD5, KCTD6, KCTD9, KDELR1, KDELR2, KDM1A, KDM1B, KDM2A, KDM2B, KDM3A,
KDM3B, KDM4B, KDM4D, KDM5A, KDM5B, KDM5C, KDM6A, KDM6B, KDM7A, KDM8, KDSR, KEAP1, KGD4, KHDC4, KHDRBS1, KHSRP, KIAA0232, KIAA0319L, KIAA0513, KIAA0586, KIAA0930, KIAA1191, KIAA2013, KICS2, KIDINS220,
KIF11, KIF13A, KIF13B, KIF18A, KIF1B, KIF1C, KIF20A, KIF21A, KIF21B, KIF22, KIF23, KIF24, KIF26B, KIF2A, KIF3A, KIF5B, KIF7, KIF9, KIFBP, KIFC1, KIN, KIRREL1, KISS1R, KIZ, KLC1,
KLC2, KLC4, KLF10, KLF11, KLF13, KLF16, KLF3, KLF4, KLF5, KLF7, KLF9, KLHDC1, KLHDC10, KLHDC2, KLHDC4, KLHDC8A, KLHDC8B, KLHL10, KLHL11, KLHL12, KLHL17, KLHL18, KLHL2, KLHL20, KLHL21,
KLHL22, KLHL23, KLHL24, KLHL25, KLHL26, KLHL27, KLHL28, KLHL42, KLHL7, KLHL8, KLHL9, KLRG2, KMT2A, KMT2B, KMT2C, KMT2E, KMT5A, KMT5B, KNOP1, KNSTRN, KPNA1, KPNA2, KPNA3, KPNA4, KPNA6,
KPNB1, KPTN, KRABD3, KRAS, KRCC1, KREMEN1, KRIT1, KRR1, KRTCAP2, KSR1, KTI12, KYAT3, L2HGDH, L3HYPDH, L3MBTL3, LACC1, LACTB, LACTB2, LAMA5, LAMB1, LAMB2, LAMC1, LAMP1, LAMTOR1, LAMTOR2,
LAMTOR3, LAMTOR5, LANCL2, LAP3, LAPTM4A, LAPTM4B, LARGE1, LARP1, LARP1B, LARP4B, LARP6, LARP7, LARS1, LAS1L, LASP1, LATS1, LATS2, LBH, LBR, LCA5L, LCLAT1, LCMT2, LCORL, LDAH, LDB1,
LDHA, LDLR, LDLRAD3, LDLRAP1, LEF1, LEKR1, LEMD2, LEMD3, LENG8, LENG9, LEO1, LEPROT, LEPROTL1, LETM1, LETM2, LETMD1, LFNG, LGALS1, LGALS3, LGALS8, LGR4, LHFPL2, LIAS, LIG3, LIG4,
LIMK1, LIMK2, LIMS1, LIN37, LIN52, LIN7C, LIN9, LINS1, LIPT2, LITAF, LIX1L, LLGL1, LLPH, LMAN1, LMAN2, LMAN2L, LMBR1, LMBR1L, LMBRD1, LMBRD2, LMLN, LMNA, LMNB1, LMNB2, LMO4,
LMTK2, LNPEP, LNPK, LOC100129361, LOC100505767, LOC102288414, LOC81691, LONP1, LONP2, LONRF1, LOX, LPAR1, LPCAT4, LPGAT1, LPIN2, LPP, LRBA, LRCH1, LRCH3, LRFN4, LRIF1, LRIG1, LRIG2, LRIG3, LRP10,
LRP12, LRP4, LRP5, LRP6, LRPAP1, LRPPRC, LRR1, LRRC1, LRRC14, LRRC20, LRRC27, LRRC28, LRRC40, LRRC41, LRRC42, LRRC47, LRRC56, LRRC57, LRRC58, LRRC59, LRRC75A, LRRC8A, LRRC8B, LRRC8C, LRRC8D,
LRRCC1, LRRFIP1, LRRFIP2, LRRK1, LRRK2, LRRN1, LRSAM1, LRTOMT, LSM1, LSM11, LSM12, LSM14A, LSM14B, LSM2, LSM3, LSM4, LSM5, LSM6, LSM7, LTA4H, LTAP1, LTBP3, LTN1, LTO1, LTV1,
LUC7L, LUC7L2, LUC7L3, LURAP1L, LUZP1, LYAR, LYN, LYNX1, LYPLA1, LYPLA2, LYPLAL1, LYRM1, LYRM2, LYRM4, LYRM7, LYSET, LYSMD1, LYSMD2, LYSMD3, LYSMD4, LYST, LZIC, LZTFL1, LZTR1, M6PR,
MACF1, MACIR, MACO1, MACROD1, MACROH2A1, MACROH2A2, MAD1L1, MAD2L1, MAD2L1BP, MAEA, MAF, MAF1, MAFG, MAFK, MAGEB3, MAGI1, MAGI3, MAGOH, MAGOHB, MAIP1, MAK16, MALAT1, MALSU1, MALT1, MAMDC2,
MAML1, MAML3, MAN1A1, MAN1A2, MAN1B1, MAN1C1, MAN2A1, MAN2A2, MAN2C1, MANBAL, MANEA, MANF, MAP1B, MAP1LC3B, MAP1S, MAP2K1, MAP2K2, MAP2K3, MAP2K4, MAP2K5, MAP2K7, MAP3K1, MAP3K11, MAP3K12, MAP3K14,
MAP3K2, MAP3K20, MAP3K3, MAP3K4, MAP3K6, MAP3K7, MAP4, MAP4K1, MAP4K2, MAP4K3, MAP4K4, MAP4K5, MAP6D1, MAP7D1, MAPDA, MAPK1, MAPK14, MAPK1IP1L, MAPK3, MAPK6, MAPK7, MAPK8, MAPK8IP3, MAPK9, MAPKAPK2,
MAPKAPK5, MAPKBP1, MAPRE1, MAPRE3, MAPT, MARCHF11, MARCHF3, MARCHF5, MARCHF6, MARCHF7, MARCHF8, MARCKS, MARF1, MARK2, MARK3, MARK4, MARS1, MARS2, MARVELD1, MASP1, MAST2, MAST4, MASTL, MAT2A, MATN2,
MATR3, MAU2, MAVS, MAX, MAZ, MB21D2, MBD1, MBD2, MBD3, MBD5, MBD6, MBIP, MBLAC1, MBOAT1, MBOAT2, MBOAT7, MBTD1, MBTPS1, MBTPS2, MCAT, MCCC1, MCEE, MCFD2, MCL1, MCM2,
MCM3AP, MCM4, MCM7, MCM8, MCM9, MCMBP, MCPH1, MCRIP1, MCRS1, MCU, MCUR1, MDFIC, MDH2, MDM2, MDM4, ME1, ME2, ME3, MEAF6, MECOM, MECP2, MECR, MED1, MED10, MED11,
MED13, MED13L, MED14, MED15, MED16, MED17, MED19, MED21, MED22, MED23, MED25, MED26, MED27, MED28, MED29, MED30, MED31, MED7, MED8, MED9, MEF2A, MEF2D, MEGF10, MEGF8, MEGF9,
MEIS1, MEIS2, MEMO1, MEPCE, MESD, MET, METAP1, METAP1D, METAP2, METRN, METRNL, METTL1, METTL13, METTL14, METTL16, METTL18, METTL21A, METTL22, METTL23, METTL25, METTL25B, METTL26, METTL27, METTL2A, METTL3,
METTL4, METTL6, METTL8, METTL9, MEX3A, MEX3B, MEX3C, MEX3D, MFAP3, MFAP3L, MFF, MFN1, MFN2, MFSD1, MFSD11, MFSD12, MGA, MGAT1, MGAT2, MGAT3, MGAT4B, MGAT5, MGLL, MGME1, MGRN1,
MIA2, MIB1, MIB2, MICAL1, MICALL1, MICOS10, MICU2, MICU3, MID1IP1, MIDEAS, MIDN, MIER1, MIER2, MIER3, MIF, MIGA2, MIIP, MIMS1, MINDY1, MINDY2, MINDY3, MINK1, MINPP1, MIOS, MIPEP,
MIPOL1, MIR148A, MIR191, MIR196B, MIR21, MIR219A1, MIR22, MIR22HG, MIR2861, MIR34B, MIR34C, MIR3960, MIR425, MIR484, MIR574, MIR718, MIR760, MIR762, MIRLET7I, MIS12, MIS18A, MIS18BP1, MISO1, MIX23, MKI67,
MKKS, MKLN1, MKRN1, MKRN2, MLEC, MLF2, MLH1, MLLT1, MLLT10, MLLT11, MLLT3, MLLT6, MLST8, MLX, MLXIP, MLYCD, MMAA, MMAB, MMADHC, MMD, MMP11, MMP14, MMP15, MMP28, MMS19,
MNT, MOAP1, MOB1A, MOB1B, MOB2, MOB3C, MOB4, MOCS3, MOGS, MON1A, MON2, MORC2, MORC3, MORC4, MORF4L1, MORN1, MORN2, MORN5, MOSMO, MOSPD2, MOV10, MPC1, MPC2, MPDU1, MPDZ,
MPG, MPHOSPH10, MPHOSPH6, MPHOSPH8, MPI, MPLKIP, MPPE1, MPV17L2, MPZ, MPZL1, MRAS, MRC2, MRE11, MREG, MRFAP1, MRGBP, MRI1, MRM3, MRNIP, MROH8, MRPL11, MRPL12, MRPL13, MRPL14, MRPL15,
MRPL17, MRPL18, MRPL2, MRPL20, MRPL21, MRPL22, MRPL23, MRPL24, MRPL27, MRPL28, MRPL3, MRPL32, MRPL33, MRPL34, MRPL35, MRPL36, MRPL37, MRPL38, MRPL4, MRPL40, MRPL41, MRPL42, MRPL43, MRPL44, MRPL46,
MRPL47, MRPL48, MRPL49, MRPL51, MRPL52, MRPL53, MRPL55, MRPL57, MRPL9, MRPS10, MRPS11, MRPS12, MRPS14, MRPS15, MRPS16, MRPS17, MRPS18B, MRPS18C, MRPS22, MRPS23, MRPS24, MRPS25, MRPS26, MRPS27, MRPS28,
MRPS30, MRPS31, MRPS34, MRPS35, MRPS5, MRPS6, MRPS7, MRPS9, MRRF, MRS2, MRTFA, MRTFB, MRTO4, MSANTD2, MSH2, MSH5, MSH6, MSI2, MSL1, MSL2, MSL3, MSMO1, MSN, MSRB3, MST1,
MSTO1, MSX1, MTA1, MTA2, MTAP, MTARC2, MTBP, MTCH1, MTCH2, MTCL1, MTCL2, MTDH, MTERF3, MTERF4, MTF1, MTF2, MTFR1, MTFR1L, MTG1, MTHFD1, MTHFD1L, MTHFD2, MTHFD2L, MTHFR, MTHFSD,
MTIF2, MTIF3, MTMR10, MTMR12, MTMR14, MTMR2, MTMR3, MTMR4, MTMR6, MTMR9, MTNAP1, MTO1, MTOR, MTPAP, MTPN, MTR, MTRES1, MTREX, MTRF1L, MTRR, MTSS1, MTTP, MTX1, MTX2, MTX3,
MUL1, MUTYH, MVB12A, MVB12B, MVD, MVK, MXD1, MXD3, MXD4, MXI1, MXRA7, MYADM, MYBBP1A, MYBL1, MYC, MYCBP, MYCBP2, MYCL, MYD88, MYDGF, MYEF2, MYG1, MYH10, MYH9, MYL12A,
MYL4, MYL6, MYLIP, MYNN, MYO10, MYO19, MYO1B, MYO1C, MYO1D, MYO1E, MYO5A, MYO6, MYO9A, MYO9B, MYOD1, MYOG, MYSM1, MZF1, MZT1, MZT2A, N4BP1, N4BP2, N4BP2L2, NAA10, NAA15,
NAA16, NAA20, NAA25, NAA30, NAA35, NAA38, NAA40, NAA50, NAA60, NAB1, NAB2, NABP1, NABP2, NACA, NACC1, NACC2, NADK2, NAE1, NAF1, NAGK, NAGLU, NAGPA, NAIF1, NAMPT, NANP,
NANS, NAP1L1, NAP1L4, NAPA, NAPB, NAPEPLD, NAPG, NARF, NARS1, NARS2, NAT10, NAT14, NAT8, NATD1, NAV1, NAXD, NAXE, NBAS, NBEA, NBEAL1, NBN, NBR1, NCAM1, NCAPD2, NCAPD3,
NCAPG, NCAPG2, NCAPH, NCBP1, NCBP2, NCBP3, NCDN, NCK1, NCK2, NCKAP1, NCKIPSD, NCLN, NCOA1, NCOA2, NCOA3, NCOA4, NCOA5, NCOA7, NCOR2, NCS1, NCSTN, NDC1, NDE1, NDEL1, NDFIP1,
NDFIP2, NDOR1, NDRG1, NDRG3, NDST2, NDUFA10, NDUFA11, NDUFA12, NDUFA2, NDUFA5, NDUFA6, NDUFA8, NDUFA9, NDUFAB1, NDUFAF1, NDUFAF2, NDUFAF3, NDUFAF4, NDUFAF5, NDUFAF6, NDUFAF8, NDUFB11, NDUFB2, NDUFB3, NDUFB4,
NDUFB5, NDUFB6, NDUFB7, NDUFB8, NDUFB9, NDUFC1, NDUFC2, NDUFS1, NDUFS2, NDUFS3, NDUFS4, NDUFS5, NDUFS6, NDUFS8, NDUFV2, NEAT1, NECAP1, NECAP2, NECTIN2, NECTIN3, NEDD1, NEDD4, NEDD4L, NEDD8, NEK1,
NEK11, NEK4, NEK6, NEK7, NEK9, NELFA, NELFB, NEMF, NENF, NEO1, NES, NET1, NEU1, NEXN, NF1, NF2, NFAT5, NFATC2IP, NFATC3, NFE2L1, NFE2L2, NFIB, NFIL3, NFIX, NFKB1,
NFKBIA, NFKBIE, NFKBIL1, NFS1, NFU1, NFX1, NFXL1, NFYA, NFYB, NGDN, NGLY1, NGRN, NHEJ1, NHLRC2, NHLRC3, NHP2, NHSL3, NIBAN2, NID2, NIF3L1, NIFK, NIN, NINJ1, NINL, NIP7,
NIPA1, NIPA2, NIPBL, NIPSNAP2, NISCH, NIT1, NIT2, NKAIN1, NKAIN2, NKAIN3, NKAPD1, NKIRAS1, NKIRAS2, NKTR, NLE1, NLK, NLN, NLRX1, NMD3, NME1, NME2, NME3, NME4, NME7, NMNAT1,
NMRAL1, NMRK1, NMT1, NMT2, NNT, NOA1, NOAZFP, NOB1, NOC3L, NOC4L, NOCT, NOD1, NOL10, NOL11, NOL4, NOL7, NOL8, NOL9, NOM1, NOMO1, NOP14, NOP2, NOP53, NOP56, NOP9,
NOPCHAP1, NOS1AP, NOTCH2, NOTCH3, NOX4, NOXO1, NPAT, NPC2, NPDC1, NPEPL1, NPEPPS, NPHP3, NPHP4, NPLOC4, NPM1, NPNT, NPR2, NPRL2, NPRL3, NPTN, NQO2, NR1D1, NR1D2, NR1H2, NR2C1,
NR2C2, NR2F1, NR2F6, NR4A2, NR6A1, NRBF2, NRBP1, NRDC, NREP, NRF1, NRIP1, NRP1, NRP2, NSA2, NSF, NSFL1C, NSL1, NSMAF, NSMCE2, NSMCE3, NSMCE4A, NSMF, NSUN2, NSUN3, NSUN5,
NSUN6, NT5C3A, NT5C3B, NT5DC1, NT5DC3, NT5E, NT5M, NTAN1, NTAQ1, NTN4, NUAK1, NUAK2, NUB1, NUBP1, NUBP2, NUBPL, NUCB2, NUCKS1, NUCLEOLIN, NUDC, NUDCD1, NUDCD2, NUDCD3, NUDT16, NUDT16L1,
NUDT19, NUDT2, NUDT21, NUDT3, NUDT4, NUDT5, NUDT6, NUDT9, NUFIP1, NUFIP2, NUMA1, NUMB, NUP107, NUP133, NUP153, NUP155, NUP188, NUP205, NUP214, NUP35, NUP37, NUP42, NUP50, NUP54, NUP58,
NUP62, NUP88, NUP93, NUP98, NUPR1, NUPR2, NUS1, NUSAP1, NUTF2, NVL, NXF1, NXN, NXPE3, NXT1, OAF, OARD1, OAT, OAZ1, OAZ2, OBI1, OBSL1, OCIAD1, ODC1, ODF2, ODF2L,
ODR4, OGA, OGDH, OGFOD1, OGFOD2, OGFOD3, OGFR, OGFRL1, OGG1, OGT, OIP5, OLA1, OMA1, OPA1, OPA3, OPN3, OPTN, ORAI1, ORAI2, ORC1, ORC2, ORC3, ORC4, ORC6, ORMDL1,
ORMDL3, OS9, OSBP, OSBPL11, OSBPL1A, OSBPL2, OSBPL3, OSBPL6, OSBPL8, OSBPL9, OSER1, OSGEP, OSGIN2, OSMR, OST4, OSTC, OSTF1, OSTM1, OTUB1, OTUD1, OTUD3, OTUD4, OTUD5, OTUD6B, OTUD7B,
OTULIN, OTX1, OVCA2, OXA1L, OXCT1, OXLD1, OXSM, OXSR1, P2RX3, P2RX4, P2RX5, P2RY2, P3H1, P3H3, P3H4, P4HA1, P4HB, PA2G4, PABIR1, PABPC1, PABPN1, PACC1, PACRG, PACS1, PACS2,
PACSIN2, PAF1, PAFAH1B1, PAFAH1B2, PAFAH1B3, PAFAH2, PAG1, PAGR1, PAICS, PAIP1, PAIP2, PAIP2B, PAK1IP1, PAK2, PALB2, PALM2AKAP2, PALS1, PALS2, PAM, PAM16, PAN3, PANK1, PANK2, PANK3, PANK4,
PANX1, PAPOLA, PAPOLG, PAPSS1, PAQR3, PARD3, PARD6G, PARG, PARK7, PARL, PARN, PARP1, PARP12, PARP16, PARP6, PARP8, PARPBP, PARS2, PARVA, PARVB, PASK, PATJ, PATL1, PATZ1, PAXBP1,
PAXIP1, PAXX, PBRM1, PBX2, PBX3, PCBD2, PCBP1, PCBP2, PCBP4, PCCA, PCCB, PCDH1, PCDH19, PCDH7, PCDHGC3, PCED1A, PCED1B, PCF11, PCGF1, PCGF2, PCGF3, PCGF6, PCID2, PCIF1, PCK2,
PCM1, PCMT1, PCMTD1, PCNA, PCNP, PCNT, PCNX1, PCNX3, PCOLCE, PCSK7, PCYOX1, PCYOX1L, PCYT1A, PDAP1, PDCD10, PDCD11, PDCD2, PDCD2L, PDCD5, PDCD6, PDCD6IP, PDCD7, PDCL3, PDE12, PDE3B,
PDE5A, PDE6D, PDE7A, PDF, PDGFA, PDGFB, PDGFC, PDHA1, PDHB, PDHX, PDIA3, PDIA4, PDIA5, PDIA6, PDIK1L, PDK1, PDK2, PDLIM1, PDLIM5, PDLIM7, PDP1, PDP2, PDPK1, PDPR, PDRG1,
PDS5A, PDS5B, PDSS1, PDSS2, PDXDC1, PDZD8, PDZRN3, PEA15, PEAK1, PEAR1, PEBP1, PECR, PELI1, PELI2, PELO, PELP1, PEPD, PER2, PER3, PET117, PEX1, PEX11A, PEX11B, PEX12, PEX13,
PEX14, PEX16, PEX2, PEX3, PEX5, PEX6, PEX7, PFDN1, PFDN2, PFDN5, PFDN6, PFKL, PFKM, PFN1, PFN2, PFN4, PGAM1, PGAM5, PGAP2, PGAP4, PGD, PGGHG, PGGT1B, PGLS, PGM2,
PGM2L1, PGM3, PGP, PGRMC1, PGRMC2, PGS1, PHACTR4, PHAF1, PHB1, PHB2, PHC1, PHC2, PHC3, PHETA1, PHF10, PHF12, PHF13, PHF14, PHF2, PHF20, PHF20L1, PHF21A, PHF23, PHF5A, PHF7,
PHGDH, PHIP, PHKB, PHLDA1, PHLDA3, PHLDB1, PHLDB2, PHLPP1, PHLPP2, PHOSPHO1, PHOSPHO2, PHPT1, PHRF1, PHTF1, PHTF2, PHYKPL, PI4K2A, PI4K2B, PI4KA, PI4KB, PIAS1, PIAS2, PIAS4, PIBF1, PICALM,
PIERCE2, PIEZO1, PIEZO2, PIF1, PIGB, PIGF, PIGG, PIGH, PIGK, PIGL, PIGM, PIGN, PIGP, PIGQ, PIGS, PIGU, PIGV, PIGW, PIGX, PIGY, PIH1D1, PIH1D2, PIK3C2A, PIK3C2B, PIK3CB,
PIK3R1, PIK3R2, PIK3R3, PIK3R4, PIKFYVE, PIM1, PIM3, PIN4, PINK1, PINLYP, PINX1, PIP4K2A, PIP4K2B, PIP4K2C, PIP4P1, PIP4P2, PIP5K1A, PITHD1, PITPNA, PITPNB, PITPNC1, PITX2, PJA2, PKD1, PKD2,
PKDCC, PKIA, PKIG, PKM, PKN2, PKNOX1, PKNOX2, PKP1, PKP2, PKP4, PLA2G12A, PLAA, PLAAT3, PLAG1, PLAGL2, PLAU, PLBD2, PLCB3, PLCD3, PLCG1, PLCL2, PLCXD2, PLD1, PLEKHA1, PLEKHA3,
PLEKHA4, PLEKHA5, PLEKHA8, PLEKHF1, PLEKHF2, PLEKHG2, PLEKHG3, PLEKHH1, PLEKHH2, PLEKHH3, PLEKHJ1, PLEKHM1, PLEKHM2, PLEKHO1, PLGRKT, PLK2, PLK3, PLK4, PLOD1, PLOD2, PLOD3, PLPBP, PLPP1, PLPP3, PLPP5,
PLRG1, PLSCR3, PLXNA1, PLXNA2, PLXNB1, PLXND1, PMAIP1, PMEPA1, PMF1, PML, PMM1, PMM2, PMP22, PMPCA, PMPCB, PMS1, PMS2, PNISR, PNKP, PNMA8B, PNN, PNO1, PNPLA7, PNPLA8, PNPT1,
PNRC1, PNRC2, POC1B, POC5, POFUT1, POFUT2, POFUT4, POGLUT2, POGLUT3, POLB, POLD2, POLD3, POLDIP2, POLDIP3, POLE, POLE3, POLG, POLG2, POLH, POLK, POLL, POLN, POLQ, POLR1A, POLR1B,
POLR1C, POLR1E, POLR1F, POLR1G, POLR2B, POLR2C, POLR2D, POLR2F, POLR2G, POLR2I, POLR2J, POLR2L, POLR2M, POLR3B, POLR3C, POLR3D, POLR3E, POLR3F, POLR3K, POM121, POMGNT1, POMK, POMP, POMT2, PON2,
POP1, POP5, POP7, POPDC1, POPDC3, POR, POU2AF3, POU2F1, POU4F1, PPA1, PPA2, PPAN, PPARD, PPARGC1B, PPAT, PPCS, PPDPF, PPFIA3, PPFIBP1, PPHLN1, PPIA, PPIB, PPIC, PPID, PPIG,
PPIL2, PPIL3, PPIL4, PPIL6, PPIP5K2, PPM1A, PPM1B, PPM1D, PPM1E, PPM1F, PPM1G, PPM1L, PPME1, PPP1CB, PPP1CC, PPP1R10, PPP1R12A, PPP1R12B, PPP1R12C, PPP1R13B, PPP1R13L, PPP1R14B, PPP1R15A, PPP1R15B, PPP1R16A,
PPP1R18, PPP1R2, PPP1R27, PPP1R35, PPP1R37, PPP1R3E, PPP1R3F, PPP1R7, PPP1R8, PPP1R9B, PPP2CA, PPP2CB, PPP2R1A, PPP2R1B, PPP2R2A, PPP2R2D, PPP2R3A, PPP2R5A, PPP2R5C, PPP2R5D, PPP2R5E, PPP3CA, PPP3CB, PPP3CC, PPP3R1,
PPP4C, PPP4R1, PPP4R2, PPP4R3A, PPP4R3B, PPP5C, PPP6C, PPP6R1, PPP6R2, PPP6R3, PPRC1, PPTC7, PPWD1, PQBP1, PRADC1, PRAG1, PRC1, PRCC, PRCP, PRDM11, PRDM15, PRDM2, PRDM4, PRDM5, PRDM9,
PRDX1, PRDX2, PRDX3, PRDX4, PRDX5, PRDX6, PREB, PRELID1, PRELID3A, PRELID3B, PREP, PREPL, PRICKLE1, PRIM2, PRKAA1, PRKAA2, PRKAB1, PRKACA, PRKACB, PRKAR1A, PRKAR2A, PRKAR2B, PRKCA, PRKCD, PRKCE,
PRKCI, PRKD3, PRKDC, PRKG2, PRKN, PRKRA, PRKRIP1, PRMT1, PRMT2IP, PRMT3, PRMT5, PRMT6, PRMT7, PRMT9, PRNP, PROS1, PROSER1, PROSER2, PRP4K, PRPF18, PRPF19, PRPF3, PRPF31, PRPF38A, PRPF38B,
PRPF39, PRPF4, PRPF40A, PRPF6, PRPF8, PRPSAP1, PRPSAP2, PRR11, PRR12, PRR14, PRR14L, PRR3, PRRC1, PRRC2A, PRRC2B, PRRC2C, PRRG4, PRRX1, PRRX2, PRSS12, PRSS23, PRTG, PRUNE1, PRXL2C, PSAP,
PSAT1, PSD, PSEN1, PSEN2, PSIP1, PSKH1, PSMA1, PSMA2, PSMA3, PSMA4, PSMA5, PSMA6, PSMA7, PSMB1, PSMB10, PSMB2, PSMB3, PSMB4, PSMB5, PSMB7, PSMC1, PSMC2, PSMC3, PSMC3IP, PSMC4,
PSMC5, PSMC6, PSMD1, PSMD11, PSMD12, PSMD13, PSMD14, PSMD2, PSMD3, PSMD4, PSMD5, PSMD6, PSMD7, PSMD8, PSMD9, PSME2, PSME3, PSME3IP1, PSME4, PSMF1, PSMG1, PSMG2, PSMG3, PSMG4, PSPC1,
PSPH, PSTK, PSTPIP2, PTAR1, PTBP2, PTBP3, PTCD1, PTCD2, PTCD3, PTCH1, PTDSS1, PTDSS2, PTEN, PTGES2, PTGES3, PTGES3L, PTGFRN, PTGIS, PTGR3, PTGS2, PTK2, PTK7, PTMA, PTMS, PTOV1,
PTP4A1, PTP4A2, PTPA, PTPDC1, PTPMT1, PTPN1, PTPN11, PTPN12, PTPN13, PTPN14, PTPN2, PTPN21, PTPN23, PTPN3, PTPN4, PTPN5, PTPN9, PTPRA, PTPRE, PTPRG, PTPRJ, PTPRK, PTPRM, PTPRS, PTRH2,
PTRHD1, PTS, PTTG1, PTTG1IP, PUF60, PUM1, PUM2, PUM3, PURA, PURB, PURG, PUS1, PUS10, PUS7, PUS7L, PUSL1, PVT1, PWP1, PWWP2A, PXDC1, PXDN, PXK, PXMP2, PXN, PXYLP1,
PYCR2, PYGO2, PYM1, PYROXD1, PYURF, QARS, QKI, QNG1, QPCTL, QRICH1, QRSL1, QSER1, QSOX1, QSOX2, QTRT1, QTRT2, R3HCC1, R3HDM1, R3HDM4, RAB10, RAB11A, RAB11B, RAB11FIP1, RAB11FIP2, RAB11FIP5,
RAB12, RAB14, RAB18, RAB1A, RAB1B, RAB21, RAB22A, RAB23, RAB24, RAB28, RAB2A, RAB2B, RAB30, RAB31, RAB33B, RAB34, RAB35, RAB3A, RAB3D, RAB3GAP2, RAB3IP, RAB40C, RAB43, RAB4A, RAB5A,
RAB5B, RAB5IF, RAB6A, RAB6B, RAB8A, RAB8B, RAB9A, RABEP1, RABEP2, RABGAP1, RABGAP1L, RABGEF1, RABGGTA, RABGGTB, RABIF, RABL3, RABL6, RAC1, RACGAP1, RACK1, RAD1, RAD17, RAD18, RAD21, RAD23A,
RAD23B, RAD51AP1, RAD51C, RAD52, RAD54B, RAD54L2, RAD9B, RAE1, RAF1, RAI1, RAI14, RALA, RALBP1, RALGAPA1, RALGAPA2, RALGAPB, RALGPS2, RALY, RAMAC, RAN, RANBP1, RANBP10, RANBP2, RANBP3, RANBP9,
RANGAP1, RAP1A, RAP1B, RAP1GDS1, RAP2A, RAP2B, RAP2C, RAPGEF1, RAPGEF6, RAPGEFL1, RAPH1, RARS1, RARS2, RASA1, RASA2, RASA3, RASAL2, RASSF3, RASSF5, RAVER1, RB1CC1, RBAK, RBBP4, RBBP5, RBBP6,
RBBP7, RBBP9, RBCK1, RBFOX2, RBKS, RBL1, RBL2, RBM10, RBM12, RBM14, RBM15, RBM15B, RBM17, RBM18, RBM19, RBM20, RBM22, RBM25, RBM26, RBM27, RBM28, RBM33, RBM34, RBM39, RBM4
